Relations of Homo sapiens HSH2D in MSigDB transcription factor motif sets, through Pathway Commons

HSH2D has its expression controlled by CEBPD; FOXF2; FOXO1; REPIN1.